# oxidative phosphorylation

Organism: Sus scrofa
Source: Gene Ontology annotations
Aspect: biological process
Evidence codes: IBA biological aspect of ancestor; IEA electronic annotation

The phosphorylation of ADP to ATP that accompanies the oxidation of a metabolite through the operation of the respiratory chain. Oxidation of compounds establishes a proton gradient across the membrane, providing the energy for ATP synthesis.

Genes annotated directly (1):
- COX7A1 (cytochrome c oxidase subunit 7A1): involved in, IBA; IEA

Genes annotated directly: involved in, IEA (15):
COX8A, COX6A1, A0A5G2QZ38, COX6A2, COX7C, COX5A, COX7B, COX4I1, C15H2orf69, COX1, COX4I2, COX6C, COX5B, A0A5G2RCF3, A0A287AX33

Further genes annotated to more specific terms (79):
NDUFS6 COX2 A0A287BQK5 A0A286ZVX2 ATP5PO A0A8W4F7P5 UQCRFS1 COX3 ATP5ME UQCR10 A0A287BN31 SDHAF2 ND4 F1RHI4 LOC100621347 CYC1 UQCC3 A0A8W4F9M6 ATP5PB NDUFV1 I3LCB9 COX8B A0A8W4F6I5 NDUFS3 ND6
NDUFA11 ND4L ND1 COX7B2 A0A8W4FK40 UQCRH SDHD A0A8W4FNT0 SDHB A0A8W4FGL8 A0A8W4F6P1 ATP5F1B NDUFA10 ND3 SDHC K7GS22 NDUFB2 NDUFV3 NDUFB9 ND5 A0A8W4FNI8 COX8C UQCR11 STOML2 SDHA
A0A287BMJ3 A0A8W4FN03 NDUFV2 A0A8W4F7B9 A0A8W4FJH2 LOC100519295 A0A287A2B0 A0A8W4FKW4 A0A8W4FDZ8 CYCS NDUFB6 I3L7G3 ATP8 NDUFC2 A0A287BND8 ND2 UQCRB NDUFB8 UQCRQ CYTB NDUFA8 MIMS2 A0A286ZQJ2 ATP5F1C A0A4X1TZ73
NDUFA7 LOC100522842 COX7A2L NDUFS1

Identifier: GO:0006119
Synonyms: respiratory-chain phosphorylation
Parent terms: is a aerobic respiration
Child terms with annotated genes: aerobic electron transport chain (72); ATP synthesis coupled electron transport (77); proton motive force-driven mitochondrial ATP synthesis (15)
